ALK-IN-1
Homo sapiens, Probes & Drugs

Targets (8):
- ALK (ALK receptor tyrosine kinase): biochemical pActivity 9.68
- AURKA (aurora kinase A): biochemical pActivity 6.48
- EGFR (epidermal growth factor receptor): cellular pActivity 7.23
- EML4 (EMAP like 4): cellular pActivity 8.11
- ERN1 (endoplasmic reticulum to nucleus signaling 1): biochemical pActivity 7.18
- IGF1R (insulin like growth factor 1 receptor): biochemical pActivity 8.49
- INSR (insulin receptor): biochemical pActivity 7.0
- ROS1 (ROS proto-oncogene 1, receptor tyrosine kinase): biochemical pActivity 8.72
